Organism: Mus musculus
Source: Mouse Genome Informatics, Mammalian Phenotype annotations of single-gene genotypes

Genes whose perturbation gives this phenotype (188):
- Msi1: Msi1<tm1Okn>/Msi1<tm1Okn> PMID:12407178
- Hap1 (huntingtin-associated protein 1): Hap1<tm1Hay>/Hap1<tm1Hay> PMID:11971876
- Pgap1: Pgap1<tm1Osb>/Pgap1<tm1Osb> PMID:17711852
- Ppil1: Ppil1<em3Jgg>/Ppil1<em3Jgg> PMID:33220177
- Man2b1: Man2b1<tm1Psa>/Man2b1<tm1Psa> PMID:10400983
- Napa: Napa<hyh>/Napa<hyh> PMID:14758363
- Eml1: Eml1<tm1.2Ics>/Eml1<tm1.2Ics> PMID:31173351
- Bloc1s2: Bloc1s2<tm1Wli>/Bloc1s2<tm1Wli> PMID:27719760
- Pex7: Pex7<tm1Rjaw>/Pex7<tm1Rjaw> PMID:12915479
- Nefl: Nefl<tm2.1Liem>/Nefl<+> PMID:25552649
- Trp73: Trp73<tm2Mak>/Trp73<tm2Mak> PMID:20194434
- Wdfy3: Wdfy3<disc>/Wdfy3<disc> PMID:25198012; Wdfy3<tm1a(KOMP)Mbp>/Wdfy3<tm1a(KOMP)Mbp> PMID:25198012
- Pax6 (paired box 6): Pax6<Sey>/Pax6<Sey> PMID:16979618
- Cdk5r1: Cdk5r1<tm1Lht>/Cdk5r1<tm1Lht> PMID:11517264; Cdk5r1<tm1Lht>/Cdk5r1<tm1Lht> PMID:9010203
- Chn1: Chn1<mfy>/Chn1<mfy> PMID:17719550
- oh: oh/oh PMID:4116482
- Pink1: Pink1<tm1Lex>/Pink1<tm1Lex> PMID:18560593
- Casp6: Casp6<tm1.2Xen>/Casp6<tm1.2Xen> PMID:22262731; Casp6<tm1.2Xen>/Casp6<+> PMID:22262731
- Uchl5: Uchl5<Gt(OST447189)Lex>/Uchl5<Gt(OST447189)Lex> PMID:21048919
- Smarca1: Smarca1<tm1.1Pick>/Smarca1<tm1.1Pick> PMID:22516202; Smarca1<tm1.1Pick>/Y PMID:22516202
- Cycs (cytochrome c, somatic): Cycs<tm1Mak>/Cycs<tm1Mak> PMID:15907471
- Map1b: Map1b<Gt(IRESBetageo)2Pgr>/Map1b<Gt(IRESBetageo)2Pgr> PMID:11085878
- lgl: lgl/lgl PMID:3406741
- Atrn: Atrn<mg-6J>/Atrn<mg-6J> PMID:11444801
- Pex11b: Pex11b<tm1Sjg>/Pex11b<tm1Sjg> PMID:12024045
- Kif14: Kif14<tm1Tskk>/Kif14<tm1Tskk> PMID:23308235; Kif14<lag>/Kif14<lag> PMID:23308235
- Hgsnat (heparan-alpha-glucosaminide N-acetyltransferase): Hgsnat<tm1a(EUCOMM)Wtsi>/Hgsnat<tm1a(EUCOMM)Wtsi> PMID:27491071
- Socs7: Socs7<tm1Wsa>/Socs7<tm1Wsa> PMID:15494444
- Nfix: Nfix<tm1.1Rmg>/Nfix<tm1.1Rmg> PMID:18477394
- Lhx2: Lhx2<tm1Dra>/Lhx2<tm1Dra> PMID:9247336; Lhx2<tm1.1Monu>/Lhx2<tm1.1Monu> PMID:18202285; Lhx2<tm1Dra>/Lhx2<tm1.1Monu> PMID:18202285; 1 more
- Lrp8: Lrp8<tm1Her>/Lrp8<tm1Her> PMID:16481437; Lrp8<tm4Her>/Lrp8<tm4Her> PMID:16481437; Lrp8<tm1Her>/Lrp8<tm1Her> PMID:17330141
- Tubb2a: Tubb2a<em1Rstot>/Tubb2a<em1Rstot> PMID:31386652; Tubb2a<em2Rstot>/Tubb2a<em2Rstot> PMID:31386652
- Copb2: Copb2<em1Rstot>/Copb2<em2Rstot> PMID:29036432
- Suz12: Suz12<tm1Xmir>/Suz12<+> PMID:19535498
- Tardbp: Tardbp<tm1.1Hiok>/Tardbp<+> PMID:34130995
- Cdon: Cdon<tm1Rsk>/Cdon<tm1Rsk> PMID:16648472; Cdon<tm2Rsk>/Cdon<tm2Rsk> PMID:16648472
- Hspa5: Hspa5<baffled>/Hspa5<baffled> PMID:22821687
- Ube3a: Ube3a<tm1Alb>/Ube3a<+> PMID:9808466
- Nde1: Nde1<tm1Caw>/Nde1<tm1Caw> PMID:15473967
- Pou3f3: Pou3f3<tm1Rmc>/Pou3f3<tm1Rmc> PMID:11859196
- Vac14: Vac14<Gt(RRP155)Byg>/Vac14<Gt(RRP155)Byg> PMID:17956977
- Lmo4: Lmo4<tm1Thr>/Lmo4<tm2Thr> PMID:14966285
- Celsr3: Celsr3<tm1Agof>/Celsr3<tm1Agof> PMID:15778712
- Mks1: Mks1<tm1a(EUCOMM)Wtsi>/Mks1<tm1a(EUCOMM)Wtsi> PMID:23454480
- Chmp1a: Chmp1a<Gt(XC472)Byg>/Chmp1a<Gt(XC472)Byg> PMID:30044992
- Chd7: Chd7<Gt(XK403)Byg>/Chd7<+> PMID:29168327
- Ppt1: Ppt1<tm1Aj>/Ppt1<tm1Aj> PMID:15649713
- Hsd17b2: Hsd17b2<tm1Mpo>/Hsd17b2<tm1Mpo> PMID:18048640
- Reln: Reln<rl>/Reln<rl> PMID:7127145; Reln<rl-7J>/Reln<rl-7J>; Reln<rl-8J>/Reln<rl-8J>; 1 more
- Zdhhc17: Zdhhc17<Gt(RRJ233)Byg>/Zdhhc17<Gt(RRJ233)Byg> PMID:21775500
- Filip1: Filip1<tm1Msat>/Filip1<tm1Msat> PMID:26655467
- Col4a1: Col4a1<deltaex40>/Col4a1<+> PMID:21625620
- Plaur: Plaur<tm1Mlg>/Plaur<tm1Mlg> PMID:11343646
- Clcn7: Clcn7<tm1.1Lex>/Clcn7<tm1.1Lex> PMID:20448277; Clcn7<tm5.1Tjj>/Clcn7<tm5.1Tjj> PMID:24820037
- Pomgnt2: Pomgnt2<tm1Kkat>/Pomgnt2<tm1Kkat> PMID:24256719
- Cnr1: Cnr1<tm1.1Kpm>/Cnr1<tm1.1Kpm> PMID:24719095
- Snap25: Snap25<tm1Mcw>/Snap25<tm1Mcw> PMID:12451131
- Dmrta2: Dmrta2<tm1.2Fuma>/Dmrta2<tm1.2Fuma> PMID:23056351; Dmrta2<tm1Ejbd>/Dmrta2<tm1Ejbd> PMID:22923088
- Tcf20: Tcf20<em1Jwji>/Tcf20<em1Jwji> PMID:32510763
- Abi2: Abi2<tm1Pen>/Abi2<tm1Pen> PMID:15572692
- Bbs5: Bbs5<tm1a(EUCOMM)Wtsi>/Bbs5<tm1a(EUCOMM)Wtsi> PMID:33560420
- Kifbp (kinesin family binding protein): Kifbp<em1Hmy>/Kifbp<em1Hmy> PMID:29192291; Kifbp<em2Hmy>/Kifbp<em2Hmy> PMID:29192291
- Adgrg1: Adgrg1<tm1Lex>/Adgrg1<tm1Lex> PMID:18509043
- Cfap54 (cilia and flagella associated protein 54): Cfap54<Gt(IST10309B2)Tigm>/Cfap54<Gt(IST10309B2)Tigm> PMID:26224312
- Slc9a6: Slc9a6<tm1Dgen>/Slc9a6<tm1Dgen> PMID:21964919
- Reep1: Reep1<Gt(OST398247)Tigm>/Reep1<Gt(OST398247)Tigm> PMID:27638887
- Myh10: Myh10<tm3Rsad>/Myh10<tm3Rsad> PMID:15034141
- Smpd1: Smpd1<tm1Wst>/Smpd1<tm1Wst> PMID:7600574
- Trim71: Trim71<em1Ktka>/Trim71<+> PMID:35379995
- Itpr3: Itpr3<tf>/Itpr3<tf> PMID:25879444
- Grn: Grn<tm1.1Hiok>/Grn<+> PMID:34130995
- Cdk5: Cdk5<tm1Kul>/Cdk5<tm1Kul> PMID:11517264
- Itga6: Itga6<tm1Egl>/Itga6<tm1Egl> PMID:16873583
- Lamc1: Lamc1<tm1Umr>/Lamc1<tm1Umr> PMID:12122064
- Zic5: Zic5<tm1Jaru>/Zic5<tm1Jaru> PMID:15136147; Zic5<tm1Sia>/Zic5<tm1Sia> PMID:15736266
- Ireb2: Ireb2<tm1.1Eal>/Ireb2<tm1.1Eal> PMID:24896637
- Foxc1: Foxc1<hith>/Foxc1<hith> PMID:17715063; Foxc1<tm1Blh>/Foxc1<tm1Blh> PMID:19879845; Foxc1<ch>/Foxc1<ch>; 2 more
- Nr2f1: Nr2f1<tm1Mjts>/Nr2f1<tm1Mjts> PMID:10624948; Nr2f1<tm1Mist>/Nr2f1<tm1Mist> PMID:17021036
- Egfr: Egfr<tm1Mag>/Egfr<tm1Mag> PMID:7618084
- Ppt2: Ppt2<tm1Hof>/Ppt2<tm1Hof> PMID:14528005
- Svbp: Svbp<em1Mjom>/Svbp<em1Mjom> PMID:31363758
- Prkab1 (protein kinase, AMP-activated, beta 1 non-catalytic subunit): Prkab1<Gt(RRR454)Byg>/Prkab1<Gt(RRR454)Byg> PMID:19217427
- Zic2: Zic2<tm1Jaru>/Zic2<tm1Jaru> PMID:10677508
- Gli3: Gli3<Pdn>/Gli3<Pdn> PMID:9232833
- Npc1: Npc1<m1N>/Npc1<m1N> PMID:12692847
- Cln3: Cln3<tm1Nbm>/Cln3<tm1Nbm> PMID:10527801; Cln3<tm1Mkat>/Cln3<tm1Mkat> PMID:10440905
- Ttll1: Ttll1<tm1Seto>/Ttll1<tm1Seto> PMID:37238654
- Otx2: Otx2<tm8.2Sia>/Otx2<tm8.2Sia> PMID:20816794
- Otx1: Otx1<tm1Asim>/Otx1<tm1Asim> PMID:8841200; Otx1<tm1Sia>/Otx1<tm1Sia> PMID:9077465; Otx1<tm1Asim>/Otx1<tm1Asim> PMID:10068635
- Maoa: Maoa<Tg(H2-K1-Ifnb1)8Seif>/Y PMID:7792602; Maoa<Tg(H2-K1-Ifnb1)8Seif>/? PMID:7792602
- Apoe: Apoe<tm1Bres>/Apoe<tm1Bres> PMID:7498401
- Ywhae: Ywhae<tm1Awb>/Ywhae<tm1Awb> PMID:12796778
- Cep63: Cep63<Gt(EUCE0251h11)Hmgu>/Cep63<Gt(EUCE0251h11)Hmgu> PMID:26158450
- Zic3: Zic3<tm1Bca>/Zic3<tm1Bca> PMID:11959836; Zic3<tm1Bca>/Y PMID:11959836; Zic3<tm1Bca>/Zic3<+> PMID:11959836
- Klf7: Klf7<tm1Rmz>/Klf7<tm1Rmz> PMID:15964824
- Pah: Pah<enu2>/Pah<enu2> PMID:21640623
- Sox11: Sox11<tm1.2Llei>/Sox11<tm1.2Llei> PMID:23483698
- Fezf2: Fezf2<tm1Skm>/Fezf2<tm1Skm> PMID:16284245
- Cep135: Cep135<em2Mama>/Cep135<em2Mama> PMID:34237032
- Ncoa7: Ncoa7<em1Pelo>/Ncoa7<em1Pelo> PMID:33340069
- Kif20b: Kif20b<magoo>/Kif20b<magoo> PMID:24173802
- Psen1: Psen1<tm1Bdes>/Psen1<tm1Bdes> PMID:10421573; Psen1<tm1Shn>/Psen1<tm1Shn> PMID:9160754
- Trappc9 (trafficking protein particle complex 9): Trappc9<tm1a(EUCOMM)Wtsi>/Trappc9<tm1a(EUCOMM)Wtsi> PMID:32877400
- Kcna1: Kcna1<tm1Tem>/Kcna1<tm1Tem> PMID:17250763
- Frs2 (fibroblast growth factor receptor substrate 2): Frs2<tm1Schl>/Frs2<tm1Schl> PMID:16239343
- Cep55: Cep55<tm1a(EUCOMM)Hmgu>/Cep55<tm1a(EUCOMM)Hmgu> PMID:32269212
- Basp1: Basp1<tm1Crni>/Basp1<tm1Crni> PMID:10871284
- Ss18l1: Ss18l1<tm1Ghsh>/Ss18l1<tm1Ghsh> PMID:14716005
- Mboat7: Mboat7<tm1Arai>/Mboat7<tm1Arai> PMID:23097495
- Fgf2 (fibroblast growth factor 2): Fgf2<tm1Zllr>/Fgf2<tm1Zllr> PMID:9687490
- Fkrp: Fkrp<tm1Scbr>/Fkrp<tm1Scbr> PMID:19155270
- Cdk5rap2: Cdk5rap2<an>/Cdk5rap2<an> PMID:20460369
- Lmnb2: Lmnb2<tm1Ccof>/Lmnb2<tm1Ccof> PMID:20145110
- Sorcs2: Sorcs2<tm1Anyk>/Sorcs2<tm1Anyk> PMID:24908487
- Ccdc85c: Ccdc85c<hhy>/Ccdc85c<hhy> PMID:15283996
- Slx4: Slx4<tm1a(EUCOMM)Wtsi>/Slx4<tm1a(EUCOMM)Wtsi> PMID:21240276
- Map3k12: Map3k12<tm1Shir>/Map3k12<tm1Shir> PMID:17108173
- Mir592: Mir592<em1Jzhan>/Mir592<em1Jzhan> PMID:35365601
- Ntrk2: Ntrk2<tm2.1Mini>/Ntrk2<tm2.1Mini> PMID:15372074
- Marcks: Marcks<tm1Pjb>/Marcks<tm1Pjb> PMID:7862670
- Atp2b2: Atp2b2<tm1Ges>/Atp2b2<tm1Ges> PMID:16529873
- Zswim6: Zswim6<tm1.2Itl>/Zswim6<tm1.2Itl> PMID:28433741
- Bhlhe22: Bhlhe22<tm1Gan>/Bhlhe22<tm1Gan> PMID:18957218
- Usp18: Usp18<tm1Dez>/Usp18<tm1Dez> PMID:12208842
- Tubb2b: Tubb2b<brdp>/Tubb2b<brdp> PMID:23727838; Tubb2b<brdp>/Tubb2b<+> PMID:23727838; Tubb2b<em1Rstot>/Tubb2b<em1Rstot> PMID:31386652
- Sema3a: Sema3a<tm1Mcf>/Sema3a<tm1Mcf> PMID:8849723
- Dab1: Dab1<tm1Cpr>/Dab1<tm1Cpr> PMID:15249135; Dab1<tm2Cpr>/Dab1<tm2Cpr> PMID:10959835; Dab1<tm5Cpr>/Dab1<tm5Cpr> PMID:18981215; 4 more
- Pex13 (peroxisomal biogenesis factor 13): Pex13<tm1.1Crne>/Pex13<tm1.1Crne> PMID:12897163
- Chmp2b: Chmp2b<tm1.1Hiok>/Chmp2b<+> PMID:34130995
- Slc1a4: Slc1a4<em2Tmg>/Slc1a4<em2Tmg> PMID:37642681
- Rab39b: Rab39b<em1Jfch>/Y PMID:32115408
- Stxbp3: Stxbp3<tm1Yt>/Stxbp3<tm1Yt> PMID:15690082
- Ncaph2 (non-SMC condensin II complex, subunit H2): Ncaph2<nes>/Ncaph2<nes> PMID:27737959
- Tuba1a: Tuba1a<Jna>/Tuba1a<+> PMID:17218254; Tuba1a<quas>/Tuba1a<quas> PMID:31386652; Tuba1a<em1Rstot>/Tuba1a<quas> PMID:31386652
- Htt: Htt<tm7Mem>/Htt<tm7Mem> PMID:9398841; Htt<tm4Mem>/Htt<tm4Mem> PMID:16697652; Htt<tm5Mem>/Htt<tm5Mem> PMID:16697652
- Arfgef2 (ARF guanine nucleotide exchange factor 2): Arfgef2<tm1Itl>/Arfgef2<tm1Itl> PMID:22956851
- Rdh10: Rdh10<m366Asp>/Rdh10<m366Asp> PMID:19879845
- Bex3: Bex3<em1Jjcar>/Bex3<em1Jjcar> PMID:33100228; Bex3<em2Jjcar>/Bex3<em2Jjcar> PMID:33100228
- Casp9: Casp9<tm1Flv>/Casp9<tm1Flv> PMID:15156583; Casp9<tm1Mak>/Casp9<tm1Mak> PMID:9708736
- Arhgap33: Arhgap33<tm1.1Wbm>/Arhgap33<tm1.1Wbm> PMID:22810622
- Stambp: Stambp<tm1Sug>/Stambp<tm1Sug> PMID:11713295
- Lmx1b: Lmx1b<tm1Rjo>/Lmx1b<tm1Rjo> PMID:17166916
- Nrdc: Nrdc<tm1Eiin>/Nrdc<tm1Eiin> PMID:19935654
- Chrna7: Chrna7<tm1Bay>/Chrna7<tm1Bay> PMID:24983521
- Mecp2: Mecp2<tm1.1Bird>/Mecp2<+> PMID:23452848; Mecp2<tm1.1Bird>/Y PMID:23452848
- Igf2bp1: Igf2bp1<Gt(OST33739)Lex>/Igf2bp1<Gt(OST33739)Lex> PMID:24192035
- Arx: Arx<tm1.1Jno>/Y PMID:19587282
- Cux2: Cux2<tm1.1Nieto>/Cux2<tm1.1Nieto> PMID:18033766
- Ppargc1a (peroxisome proliferative activated receptor, gamma, coactivator 1 alpha): Ppargc1a<tm1Dpk>/Ppargc1a<tm1Dpk> PMID:15760270
- Rps7: Rps7<Zma>/Rps7<+> PMID:23382688
- Emx2: Emx2<tm1Pgr>/Emx2<tm1Pgr> PMID:9012509
- Llgl1: Llgl1<tm1.1Vv>/Llgl1<tm1.1Vv> PMID:15037549
- Foxg1: Foxg1<tm1M>/Foxg1<tm1M> PMID:7605629; Foxg1<tm1(cre)Skm>/Foxg1<+> PMID:17640820
- Xrcc4: Xrcc4<tm1Fwa>/Xrcc4<tm1Fwa> PMID:9875844
- Asns: Asns<tm1a(EUCOMM)Wtsi>/Asns<tm1a(EUCOMM)Wtsi> PMID:24139043
- Ccser2: Ccser2<em1Skpk>/Ccser2<em1Skpk> PMID:36795749
- Gap43: Gap43<tm1Kmr>/Gap43<tm1Kmr> PMID:10430954
- Taok1: Taok1<em1Bcgen>/Taok1<+> PMID:37656623
- Mapk8ip3: Mapk8ip3<tm1Plhn>/Mapk8ip3<tm1Plhn> PMID:15572149
- Gpt2: Gpt2<tm1a(KOMP)Wtsi>/Gpt2<tm1a(KOMP)Wtsi> PMID:27601654
- Naglu (alpha-N-acetylglucosaminidase (Sanfilippo disease IIIB)): Naglu<tm1Efn>/Naglu<tm1Efn> PMID:12576554; Naglu<tm1Efn>/Naglu<tm1Efn> PMID:10588735
- Polb: Polb<tm1a(KOMP)Wtsi>/Polb<tm1a(KOMP)Wtsi>
- Trp53bp2: Trp53bp2<tm1Xlu>/Trp53bp2<tm1Xlu> PMID:20619750
- Ltap1: 4933434E20Rik<tm1a(EUCOMM)Wtsi>/4933434E20Rik<tm1a(EUCOMM)Wtsi>
- Pianp: Pianp<tm1d(KOMP)Wtsi>/Pianp<tm1d(KOMP)Wtsi> PMID:31511635
- Vcp: Vcp<tm1.1Hiok>/Vcp<+> PMID:34130995
- Sox2: Sox2<tm2Skn>/Sox2<tm3Skn> PMID:15240551
- Kat6b: Kat6b<Gt(pKC199)1Pgr>/Kat6b<Gt(pKC199)1Pgr> PMID:10821753
- Tnf: Tnf<tm1Ljo>/Tnf<tm1Ljo> PMID:10411942
- Prnp: Prnp<tm2Lnq>/Prnp<tm2Lnq> PMID:19709627
- Usp22: Usp22<tm1a(KOMP)Wtsi>/Usp22<tm1a(KOMP)Wtsi> PMID:26431380
- Hsd17b7: Hsd17b7<rud>/Hsd17b7<rud> PMID:21515572
- Slc20a2: Slc20a2<tm1a(EUCOMM)Wtsi>/Slc20a2<tm1a(EUCOMM)Wtsi> PMID:23934451
- Pex5: Pex5<tm1Baes>/Pex5<tm1Baes> PMID:9288097
- Gdf7 (growth differentiation factor 7): Gdf7<tm1Tmj>/Gdf7<tm1Tmj> PMID:9808626
- Dock3: Dock3<tm1Dasc>/Dock3<tm1Dasc> PMID:19129390
- Cdkn1b: Cdkn1b<tm1Mlf>/Cdkn1b<tm1Mlf> PMID:8646781
- E2f5: E2f5<tm1Dli>/E2f5<tm1Dli> PMID:9553039
- Pomgnt1: Pomgnt1<Gt(OST179231)Lex>/Pomgnt1<Gt(OST179231)Lex> PMID:16458488
- Lhx6: Lhx6<tm2Vpa>/Lhx6<tm2Vpa> PMID:17376969
- Zdhhc13: Zdhhc13<Gt(AC0492)Wtsi>/Zdhhc13<Gt(AC0492)Wtsi> PMID:23077216
- Jam3: Jam3<tm1Rha>/Jam3<tm1Rha> PMID:23029139
- Wasf1 (WASP family, member 1): Wasf1<Gt(VICTR37)1Kwak>/Wasf1<Gt(VICTR37)1Kwak> PMID:12716942
- Atp7a: Atp7a<Mo-Tohm>/Atp7a<+> PMID:16338116
- Cxcr4: Cxcr4<tm1Yzo>/Cxcr4<tm1Yzo> PMID:11983855
- Dscam: Dscam<del17>/Dscam<del17> PMID:21904980
- Sod2: Sod2<tm1Cje>/Sod2<tm1Cje> PMID:9462746
- Hivep2: Hivep2<tm1Sis>/Hivep2<tm1Sis> PMID:23389689

Further genes annotated to more specific terms (139):
- Brinp1 (bone morphogenic protein/retinoic acid inducible neural specific 1)
- Lrrtm1 (leucine rich repeat transmembrane neuronal 1)
- Gclm (glutamate-cysteine ligase, modifier subunit)
- Otc (ornithine transcarbamylase)
- Abl2 (ABL proto-oncogene 2, non-receptor tyrosine kinase)
- Hnrnpa3 (heterogeneous nuclear ribonucleoprotein A3)
- Arhgap5 (Rho GTPase activating protein 5)
- Arid1b (AT-rich interaction domain 1B)
- Dnajc30 (DnaJ heat shock protein family (Hsp40) member C30)
- Cadm1 (cell adhesion molecule 1)
- Odad3 (outer dynein arm docking complex subunit 3)
- Pcnt (pericentrin (kendrin))
- Marcksl1 (MARCKS-like 1)
- Arl6 (ADP-ribosylation factor-like 6)
- Fgf13 (fibroblast growth factor 13)
- Gm2a (GM2 ganglioside activator protein)
- Pik3r2 (phosphoinositide-3-kinase regulatory subunit 2)
- Mkks (McKusick-Kaufman syndrome)
- Pqbp1 (polyglutamine binding protein 1)
- Dnah5 (dynein, axonemal, heavy chain 5)
- Dlg3 (discs large MAGUK scaffold protein 3)
- Pafah1b1 (platelet-activating factor acetylhydrolase, isoform 1b, subunit 1)
- Ccdc88a (coiled coil domain containing 88A)
- Prrt2 (proline-rich transmembrane protein 2)
- Id4 (inhibitor of DNA binding 4)
- Eef1d (eukaryotic translation elongation factor 1 delta)
- Ephb1 (Eph receptor B1)
- Magoh (mago homolog, exon junction complex core component)
- Zbtb18 (zinc finger and BTB domain containing 18)
- Kif2a (kinesin family member 2A)
- Bicd2 (BICD cargo adaptor 2)
- Lncbar
- hy1 (hydrocephalus 1)
- Ttl (tubulin tyrosine ligase)
- Bbs7 (Bardet-Biedl syndrome 7)
- Csmd3 (CUB and Sushi multiple domains 3)
- Katnb1 (katanin p80 (WD40-containing) subunit B 1)
- Ccno (cyclin O)
- Top2b (topoisomerase (DNA) II beta)
- Elp2 (elongator acetyltransferase complex subunit 2)
- Dyrk1a (dual-specificity tyrosine phosphorylation regulated kinase 1a)
- Aspm (abnormal spindle microtubule assembly)
- Apc2 (APC regulator of WNT signaling pathway 2)
- Tubg1 (tubulin, gamma 1)
- Esr2 (estrogen receptor 2 (beta))
- Marveld1 (MARVEL (membrane-associating) domain containing 1)
- Tmem161b (transmembrane protein 161B)
- Rem2 (rad and gem related GTP binding protein 2)
- Mast1 (microtubule associated serine/threonine kinase 1)
- Erbb3 (erb-b2 receptor tyrosine kinase 3)
- Ranbp1 (RAN binding protein 1)
- B4galt2 (UDP-Gal:betaGlcNAc beta 1,4- galactosyltransferase, polypeptide 2)
- Tbc1d7 (TBC1 domain family, member 7)
- Npas3 (neuronal PAS domain protein 3)
- Ptpra (protein tyrosine phosphatase receptor type A)
- Gnb1 (guanine nucleotide binding protein (G protein), beta 1)
- Dnaaf2 (dynein, axonemal assembly factor 2)
- Epg5 (ectopic P-granules 5 autophagy tethering factor)
- Tcf4 (transcription factor 4)
- Pdzd8 (PDZ domain containing 8)
- Epha4 (Eph receptor A4)
- Atp6v0a1 (ATPase, H+ transporting, lysosomal V0 subunit A1)
- Clcn3 (chloride channel, voltage-sensitive 3)
- Olig1 (oligodendrocyte transcription factor 1)
- Pten (phosphatase and tensin homolog)
- Rims1 (regulating synaptic membrane exocytosis 1)
- Pdcd6ip (programmed cell death 6 interacting protein)
- Chl1 (cell adhesion molecule L1-like)
- Pros1 (protein S (alpha))
- Spock3 (sparc/osteonectin, cwcv and kazal-like domains proteoglycan 3)
- Mapt (microtubule-associated protein tau)
- Pirb (paired Ig-like receptor B)
- Adcy1 (adenylate cyclase 1)
- Tmem94 (transmembrane protein 94)
- Tenm2 (teneurin transmembrane protein 2)
- Kptn (kaptin)
- Smarcb1 (SWI/SNF related BAF chromatin remodeling complex subunit B1)
- Lmnb1 (lamin B1)
- Pex2 (peroxisomal biogenesis factor 2)
- Hydin (HYDIN, axonemal central pair apparatus protein)
- Tafa2 (TAFA chemokine like family member 2)
- Ophn1 (oligophrenin 1)
- Braf (B-Raf proto-oncogene, serine/threonine kinase)
- Lncpnky (lncRNA Pou3f2 adjacent neural key regulator)
- Bdnf (brain derived neurotrophic factor)
- Pcdha
- Cntn6 (contactin 6)
- Plxna4 (plexin A4)
- Mcph1 (microcephaly, primary autosomal recessive 1)
- Magee2 (MAGE family member E2)
- Apaf1 (apoptotic peptidase activating factor 1)
- Shtn1 (shootin 1)
- Fubp1 (far upstream element (FUSE) binding protein 1)
- Pogz (pogo transposable element with ZNF domain)
- Manba (mannosidase, beta A, lysosomal)
- Bbs2 (Bardet-Biedl syndrome 2)
- Man2c1 (mannosidase, alpha, class 2C, member 1)
- Clp1 (CLP1, cleavage and polyadenylation factor I subunit)
- L1cam (L1 cell adhesion molecule)
- Gatad2b (GATA zinc finger domain containing 2B)
- Gmppa (GDP-mannose pyrophosphorylase A)
- Pcdh9 (protocadherin 9)
- Hcfc1 (host cell factor C1)
- Srrm4 (serine/arginine repetitive matrix 4)
- Slc6a4 (solute carrier family 6 (neurotransmitter transporter, serotonin), member 4)
- Bbs4 (Bardet-Biedl syndrome 4)
- Lef1 (lymphoid enhancer binding factor 1)
- Manf (mesencephalic astrocyte-derived neurotrophic factor)
- Zmynd10 (zinc finger, MYND domain containing 10)
- Ak7 (adenylate kinase 7)
- Cd81 (CD81 antigen)
- Psph (phosphoserine phosphatase)
- Grin2b (glutamate receptor, ionotropic, NMDA2B (epsilon 2))
- Ap3b1 (adaptor-related protein complex 3, beta 1 subunit)
- Mycbp2 (MYC binding protein 2, E3 ubiquitin protein ligase)
- Minpp1 (multiple inositol polyphosphate histidine phosphatase 1)
- Wdr62 (WD repeat domain 62)
- Cul3 (cullin 3)
- Disc1 (disrupted in schizophrenia 1)
- Arhgap11a (Rho GTPase activating protein 11A)
- Dmrt3 (doublesex and mab-3 related transcription factor 3)
- Atxn2l (ataxin 2-like)
- Phf21b (PHD finger protein 21B)
- Ube3b (ubiquitin protein ligase E3B)
- Fyn (Fyn proto-oncogene, Src family tyrosine kinase)
- Thap11 (THAP domain containing 11)
- Cd40lg (CD40 ligand)
- Bbs1 (Bardet-Biedl syndrome 1)
- Pcmt1 (protein-L-isoaspartate (D-aspartate) O-methyltransferase 1)
- Lig4 (ligase IV, DNA, ATP-dependent)
- Arhgap35 (Rho GTPase activating protein 35)
- Pantr2 (POU domain, class 3, transcription factor 3 adjacent noncoding transcript 2)
- Rsph9 (radial spoke head 9 homolog (Chlamydomonas))
- Kcnq2 (potassium voltage-gated channel, subfamily Q, member 2)
- Dync1h1 (dynein cytoplasmic 1 heavy chain 1)
- Fzd3 (frizzled class receptor 3)
- Zbtb20 (zinc finger and BTB domain containing 20)
- Kalrn (kalirin, RhoGEF kinase)
- Arfgef1 (ARF guanine nucleotide exchange factor 1)

Phenotype: abnormal cerebral cortex morphology
any structural anomaly of thin layer of grey matter on the surface of the cerebral hemisphere that folds into gyri; it is responsible for intellectual faculties and higher mental functions
Identifier: MP:0000788
Synonyms: abnormal pallium morphology
Parent terms: is a abnormal cerebral hemisphere morphology
Child terms with annotated genes: thickened cerebral cortex (10); abnormal visual cortex morphology (11); abnormal somatosensory cortex morphology (34); loss of cortex neurons (13); abnormal cingulate gyrus morphology (11); abnormal orbitofrontal cortex morphology (1); thin cerebral cortex (102); abnormal neocortex morphology (48); abnormal cerebral cortex pyramidal cell morphology (31); abnormal primary motor cortex morphology (11); abnormal cerebral cortex layer morphology (42); abnormal premotor cortex morphology (2); abnormal cerebral cortex cell number (3); abnormal cerebral cortex total cell area (2); abnormal cerebral cortex cell density (2); abnormal cerebral cortex average cell area (1)
